Organism: Homo sapiens
Source: miEAA, NPInter mature

microRNAs (1):
- hsa-miR-106a-3p

microRNA set: RP11-66D17.3
